GOBP_RESPONSE_TO_GONADOTROPIN
Homo sapiens, MSigDB 2026.2.Hs, GO biological process

response to gonadotropin

Exact source: GO:0034698

Members (25):
CCNA2, NPR2, NSMF, SRD5A1, GHSR, LHCGR, SLC5A5, EDN1, ALAS1, POR, TOP1, SCX, FSHR, GCLC, INHBB, GATA1, WT1, NOTCH1, PAX8, EDNRA, INHBA, GCLM, HSP90AA1, SRD5A2, TGFBR3
